Organism: Drosophila melanogaster
Source: Gene Ontology annotations
Aspect: molecular function
Further genes annotated only to more specific terms: 398
Evidence codes: IBA biological aspect of ancestor; IDA direct assay; IEA electronic annotation; ISS sequence or structural similarity; NAS non-traceable author statement

Genes annotated directly (3):
- Gyc32E (Guanylyl cyclase at 32E): enables, NAS PMID:8104831; ISS
- Gyc76C (Guanylyl cyclase at 76C): enables, IDA PMID:7706258
- sas (stranded at second): enables, NAS PMID:1339334

Genes annotated directly: enables, IBA (23):
AdipoR, CG14877, CG7509, Fili, if, ItgaPS4, ItgaPS5, lbk, ltl, mew, MstProx, Nlg1, Nlg2, Nlg3, Nlg4, pwn, scb, Tehao, Tl, Toll-4, Toll-7, Toll-9, trn

Genes annotated directly: enables, IEA (26):
5-HT2A, ATP6AP2, CG12290, clumsy, Dop1R1, Dop1R2, Dop2R, GluRIIA, GluRIIB, GluRIIC, GluRIID, GluRIIE, Grik, Ir25a, Ir8a, KaiR1D, Lcch3, Lerp, N, Nmdar2, Oamb, Oct-TyrR, Octalpha2R, Octbeta1R, Octbeta3R,
sax

Genes annotated directly: enables, IEA; IBA (4):
- CG11155 (uncharacterized protein)
- Ekar
- Gfrl (Glial cell line-derived neurotrophic family receptor-like)
- Nmdar1

Genes annotated directly: enables, ISS (4):
- CG10738 (uncharacterized protein)
- CG31183 (uncharacterized protein)
- CG3216 (uncharacterized protein)
- CG42637 (uncharacterized protein)

GO term: signaling receptor activity
Receiving a signal and transmitting it in the cell to initiate a change in cell activity. A signal is a physical entity or change in state that is used to transfer information in order to trigger a response.
Identifier: GO:0038023
Synonyms: receptor activity involved in signal transduction; signalling receptor activity
Parent terms: is a molecular transducer activity
Child terms with annotated genes: peptide receptor activity (67); nuclear receptor activity (23); transmembrane signaling receptor activity (347); cell adhesion receptor activity (7); neurotrophin receptor activity (3); diuretic hormone receptor activity (3); photoreceptor activity (12); coreceptor activity (9); protein-hormone receptor activity (6); neurotransmitter receptor activity (51); pattern recognition receptor activity (40); leucokinin receptor activity (1); immune receptor activity (3)
